Gene list: hsa-miR-4689
Species: Homo sapiens
Database: Harmonizome dataset TargetScan Predicted Conserved microRNA Targets
Link: http://www.targetscan.org/cgi-bin/targetscan/vert_70/targetscan.cgi?mirg=hsa-miR-4689
Set type: microRNA
Association: target gene-microRNA associations predicted using conserved miRNA seed sequences
Measurement: association by computational motif search

Genes (169):
SCAF4 LRP3 RTL5 FAM167B KRT40 BRK1 RACGAP1 CCDC178 LDOC1 PTP4A2 GABRB2 SLAMF7 MINK1 B3GALT4 ZNF652 LRRC10 NKAIN2 YWHAZ NOL4L CASC3 IPO5 BAZ2A SIRT3 SDHAF1 LRRC15
FKBP5 CIT IGSF1 S1PR1 CDC42BPA HOXC13 ROCK1 GPR173 RGS16 CREB5 CNOT2 CDH6 ARHGEF12 GALNT16 IGF1 CPSF7 CALCOCO1 ROBO2 HOXC10 ODF4 PBX2 SMG5 CPEB2 GRIP2 KLHL29
GRIN2D SHFL HMGB3 SLC44A1 NIPA2 NFATC3 FNDC3A SAP30L NRAS MYSM1 TNRC6B NXN ZBTB39 IGSF9B DZANK1 MMP11 TAOK1 LYSMD1 TOMM40L SLC16A2 E2F2 GPR68 GRSF1 HAPSTR1 HUWE1
SPTBN1 BACE1 KANK2 SNX27 ELFN2 SUN1 SHANK3 SLC1A3 CELSR2 RIMBP3 ITSN1 METAP1 DCLK1 SLC35E4 GPR61 DNAJC18 DDX3X XPO1 RLIM GFOD2 ZFYVE28 SF1 CCDC149 WNT1 ARF5
GRIK3 FBXO41 ATRX MMP24 EYA4 PAX2 INSR SIPA1 TAF9B SMG6 MICALL1 TLCD2 PLCD4 TAFAZZIN SNX21 MAP3K9 ADGRL2 SEMA5A ZFHX3 NACC1 HIPK2 NOVA1 PPIP5K1 FOXP4 PPP1R9B
SMARCD1 UBXN7 TAT SRGAP2 ANKRD52 RIMS4 EIF5A CCNP DTX4 PDLIM2 TRIM44 AREL1 DLG2 KMT2D CACNG2 LUZP1 SCARF2 RUNX1T1 SMC1A RBM12 NFIA HNRNPU IGF2BP1 AGFG1 RNF222
NRK GSK3B METTL8 TENT4B TRPS1 AMOTL2 ILRUN STIMATE ESS2 MAPKBP1 RAB3B INO80D VANGL2 SP1 ENAH CBX5 TMEM127 ADCY6 NAV1
